Organism: Rattus norvegicus
Source: Rat Genome Database disease ontology annotations
Evidence codes: ISO sequence orthology

Genes annotated directly (1):
- Setd1b (SET domain containing 1B, histone lysine methyltransferase): ISO from OMIM; ISO from ClinVar PMID:25741868

Disease: Intellectual Developmental Disorder with Seizures and Language Delay
This disease is characterized by global developmental delay with speech and language impairment and onset of seizures usually in the first few years of life.
Identifier: DOID:9000804
Synonyms: IDDSELD; SETD1B-associated disorder; SETD1B-related condition
Parent terms: is a intellectual disability; is a epilepsy; is a Language Development Disorders
